Disease: schwannomatosis 1
Species: Caenorhabditis elegans
Database: Alliance of Genome Resources disease annotations
Description: A schwannomatosis that has material basis in germline heterozygous mutation in the SMARCB1 gene on chromosome 22q11.23.
Identifier: DOID:0070480
Synonyms: SMARCB1-related schwannomatosis; SWN1; SWNTS1
Parent terms: is a schwannomatosis
Evidence codes: IEA electronic annotation

Associated genes (1):
- snfc-5 (SWI/SNF Subunit INI1 DNA binding domain-containing protein): implicated via orthology, IEA based on SMARCB1 (Hsa)
